Organism: Homo sapiens
Source: miEAA, miRTarBase mature

microRNAs (3):
hsa-miR-98-5p, hsa-miR-92a-3p, hsa-miR-222-3p

microRNA set: TEX10
